mmu-miR-8119
Mus musculus, DIANA-TarBase v9

Targets supported by HITS-CLIP (13):
- Hapstr1 (HUWE1 associated protein modifying stress responses)
- Paxip1 (PAX interacting (with transcription-activation domain) protein 1)
- Limch1 (LIM and calponin homology domains 1)
- Pik3r5 (phosphoinositide-3-kinase regulatory subunit 5)
- B4galt1 (UDP-Gal:betaGlcNAc beta 1,4- galactosyltransferase, polypeptide 1)
- Iars1 (isoleucyl-tRNA synthetase 1)
- Cdca4 (cell division cycle associated 4)
- Wnk1 (WNK lysine deficient protein kinase 1)
- Nsd3 (nuclear receptor binding SET domain protein 3)
- Osm (oncostatin M)
- Ube2o (ubiquitin-conjugating enzyme E2O)
- Socs1 (suppressor of cytokine signaling 1)
- Stat2 (signal transducer and activator of transcription 2)
